MP_ABSENT_SOMATOTROPHS
Mus musculus, MSigDB 2026.2.Mm, Mammalian Phenotype Ontology

absence of an acidophilic cell of the anterior pituitary that produces growth hormone, somatotropin

Exact source: MP:0008330

Members (5):
Gh Insm1 Lhx3 Pou1f1 Prop1
